Gene set: mucosal immune response
Species: Homo sapiens
Database: Harmonizome dataset GO Biological Process Annotations 2015
Description: An immune response taking place in mucosal tissues, including those of the intestinal tract, nasal and upper respiratory tract, and genital tract. (Gene Ontology, GO_0002385)
Link: http://amigo.geneontology.org/amigo/term/GO:0002385
Set type: biological process

Genes (20):
- BPIFB1 (BPI fold containing family B member 1)
- CAMP (cathelicidin antimicrobial peptide)
- DEFA3 (defensin alpha 3)
- DEFB1 (defensin beta 1)
- FFAR2 (free fatty acid receptor 2)
- FFAR3 (free fatty acid receptor 3)
- H2BC11 (H2B clustered histone 11)
- H2BC12 (H2B clustered histone 12)
- H2BC21 (H2B clustered histone 21)
- IFNL2 (interferon lambda 2)
- IFNLR1 (interferon lambda receptor 1)
- IL4 (interleukin 4)
- LOC102724334 (histone H2B type F-S-like)
- LTF (lactotransferrin)
- NOD2 (nucleotide binding oligomerization domain containing 2)
- NOS2 (nitric oxide synthase 2)
- OTUD7B (OTU deubiquitinase 7B)
- PLA2G1B (phospholipase A2 group IB)
- RNASE3 (ribonuclease A family member 3)
- RPL39 (ribosomal protein L39)
